Term: Nicolaides-Baraitser syndrome
Species: Homo sapiens
Database: DISEASES (Jensen lab), knowledge channel; confidence from 1 to 5
Description: A syndrome that is characterized by severely impaired intellectual development, early-onset seizures, short stature, dysmorphic facial features, and sparse hair and that has material basis in heterozygous mutation in the SMARCA2 gene on chromosome 9p24.
Identifier: DOID:0081441
Synonyms: intellectual disability-sparse hair-brachydactyly syndrome; NBS; NCBRS; sparse hair and mental retardation; sparse hair-impaired intellectual development syndrome
Parent terms: is a autosomal dominant disease; is a intellectual disability; is a syndrome; is a hypotrichosis; is a Congenital Foot Deformities; is a Facies

Genes annotated directly (1):
- SMARCA2 (SWI/SNF related BAF chromatin remodeling complex subunit ATPase 2): confidence 5, MedlinePlus
